# monoatomic anion transmembrane transporter activity

Organism: Mus musculus
Source: Gene Ontology annotations
Aspect: molecular function
Evidence codes: IDA direct assay; IEA electronic annotation; ISO sequence orthology; ISS sequence or structural similarity

Enables the transfer of a negatively charged ion from one side of a membrane to the other.

Genes annotated directly (5):
- Slc1a2 (solute carrier family 1 (glial high affinity glutamate transporter), member 2): enables, IDA PMID:24307171
- Slc1a6 (solute carrier family 1 (high affinity aspartate/glutamate transporter), member 6): enables, ISO
- Slc1a7 (solute carrier family 1 (glutamate transporter), member 7): enables, IDA PMID:24307171
- Slc26a11 (solute carrier family 26, member 11): enables, ISS; IEA; ISO
- Slc26a4 (solute carrier family 26, member 4): enables, ISS PMID:10449762

Genes annotated directly: enables, IEA (9):
- Slc4a1 (solute carrier family 4 (anion exchanger), member 1)
- Slc4a10 (solute carrier family 4, sodium bicarbonate cotransporter-like, member 10)
- Slc4a2 (solute carrier family 4 (anion exchanger), member 2)
- Slc4a3 (solute carrier family 4 (anion exchanger), member 3)
- Slc4a4 (solute carrier family 4 (anion exchanger), member 4)
- Slc4a5 (solute carrier family 4, sodium bicarbonate cotransporter, member 5)
- Slc4a7 (solute carrier family 4, sodium bicarbonate cotransporter, member 7)
- Slc4a8 (solute carrier family 4 (anion exchanger), member 8)
- Slc4a9 (solute carrier family 4, sodium bicarbonate cotransporter, member 9)

Further genes annotated to more specific terms (140):
- Ano1 (anoctamin 1, calcium activated chloride channel)
- Ano10 (anoctamin 10)
- Ano2 (anoctamin 2)
- Ano4 (anoctamin 4)
- Ano5 (anoctamin 5)
- Ano6 (anoctamin 6)
- Ano7 (anoctamin 7)
- Ano8 (anoctamin 8)
- Ano9 (anoctamin 9)
- Apol10a (apolipoprotein L 10A)
- Apol10b (apolipoprotein L 10B)
- Apol11a (apolipoprotein L 11a)
- Apol11b (apolipoprotein L 11b)
- Apol7a (apolipoprotein L 7a)
- Apol7b (apolipoprotein L 7b)
- Apol7c (apolipoprotein L 7c)
- Apol7e (apolipoprotein L 7e)
- Apol8 (apolipoprotein L 8)
- Apol9a (apolipoprotein L 9a)
- Apol9b (apolipoprotein L 9b)
- Aqp6 (aquaporin 6)
- Best1 (bestrophin 1)
- Best2 (bestrophin 2)
- Best3 (bestrophin 3)
- Bsnd (barttin CLCNK type accessory beta subunit)
- Cftr (CF transmembrane conductance regulator)
- Chgb (chromogranin B)
- Chrm5 (cholinergic receptor, muscarinic 5)
- Clca1 (chloride channel accessory 1)
- Clca2 (chloride channel accessory 2)
- Clca3a1 (chloride channel accessory 3A1)
- Clca3a2 (chloride channel accessory 3A2)
- Clca3b (chloride channel accessory 3B)
- Clca4a (chloride channel accessory 4A)
- Clca4b (chloride channel accessory 4B)
- Clcc1 (chloride channel CLIC-like 1)
- Clcn1 (chloride channel, voltage-sensitive 1)
- Clcn2 (chloride channel, voltage-sensitive 2)
- Clcn3 (chloride channel, voltage-sensitive 3)
- Clcn4 (chloride channel, voltage-sensitive 4)
- Clcn5 (chloride channel, voltage-sensitive 5)
- Clcn6 (chloride channel, voltage-sensitive 6)
- Clcn7 (chloride channel, voltage-sensitive 7)
- Clcnka (chloride channel, voltage-sensitive Ka)
- Clcnkb (chloride channel, voltage-sensitive Kb)
- Clic1 (chloride intracellular channel 1)
- Clic3 (chloride intracellular channel 3)
- Clic4 (chloride intracellular channel 4)
- Clic5 (chloride intracellular channel 5)
- Clic6 (chloride intracellular channel 6)
- Gabra1 (gamma-aminobutyric acid type A receptor subunit alpha 1)
- Gabra2 (gamma-aminobutyric acid type A receptor subunit alpha 2)
- Gabra3 (gamma-aminobutyric acid type A receptor subunit alpha 3)
- Gabra5 (gamma-aminobutyric acid type A receptor subunit alpha 5)
- Gabra6 (gamma-aminobutyric acid type A receptor subunit alpha 6)
- Gabrb1 (gamma-aminobutyric acid type A receptor subunit beta 1)
- Gabrb2 (gamma-aminobutyric acid type A receptor subunit beta 2)
- Gabrb3 (GABRB3, gamma-aminobutyric acid type A receptor subunit beta 3)
- Gabrd (gamma-aminobutyric acid (GABA) A receptor, subunit delta)
- Gabre (gamma-aminobutyric acid (GABA) A receptor, subunit epsilon)
- Gabrg2 (gamma-aminobutyric acid type A receptor, subunit gamma 2)
- Gabrg3 (gamma-aminobutyric acid type A receptor, subunit gamma 3)
- Gabrp (gamma-aminobutyric acid type A receptor subunit pi)
- Gabrq (gamma-aminobutyric acid type A receptor subunit theta)
- Gabrr1 (gamma-aminobutyric acid type A receptor subunit rho 1)
- Gabrr2 (gamma-aminobutyric acid type A receptor subunit rho 2)
- Gabrr3 (gamma-aminobutyric acid type A receptor subunit rho 3)
- Glra1 (glycine receptor, alpha 1 subunit)
- Glra2 (glycine receptor, alpha 2 subunit)
- Glra3 (glycine receptor, alpha 3 subunit)
- Glra4 (glycine receptor, alpha 4 subunit)
- Glrb (glycine receptor, beta subunit)
- Gphr (golgi pH regulator)
- Lrrc8a (leucine rich repeat containing 8A VRAC subunit A)
- Lrrc8b (leucine rich repeat containing 8 family, member B)
- Lrrc8c (leucine rich repeat containing 8 family, member C)
- Lrrc8d (leucine rich repeat containing 8D)
- Lrrc8e (leucine rich repeat containing 8 family, member E)
- Mcoln1 (mucolipin 1)
- Mcoln3 (mucolipin 3)
- Mfsd8 (major facilitator superfamily domain containing 8)
- Nmur2 (neuromedin U receptor 2)
- Oca2 (oculocutaneous albinism II)
- P2rx5 (purinergic receptor P2X, ligand-gated ion channel, 5)
- Pacc1 (proton activated chloride channel 1)
- Panx1 (pannexin 1)
- Slc12a1 (solute carrier family 12, member 1)
- Slc12a2 (solute carrier family 12, member 2)
- Slc12a3 (solute carrier family 12, member 3)
- Slc12a4 (solute carrier family 12, member 4)
- Slc12a5 (solute carrier family 12, member 5)
- Slc12a6 (solute carrier family 12, member 6)
- Slc12a7 (solute carrier family 12, member 7)
- Slc12a8 (solute carrier family 12 (potassium/chloride transporters), member 8)
- Slc12a9 (solute carrier family 12 (potassium/chloride transporters), member 9)
- Slc13a1 (solute carrier family 13 (sodium/sulfate symporters), member 1)
- Slc17a3 (solute carrier family 17 (sodium phosphate), member 3)
- Slc17a6 (solute carrier family 17 (sodium-dependent inorganic phosphate cotransporter), member 6)
- Slc17a7 (solute carrier family 17 (sodium-dependent inorganic phosphate cotransporter), member 7)
- Slc17a8 (solute carrier family 17 (sodium-dependent inorganic phosphate cotransporter), member 8)
- Slc18a1 (solute carrier family 18 (vesicular monoamine), member 1)
- Slc18a2 (solute carrier family 18 (vesicular monoamine), member 2)
- Slc19a1 (solute carrier family 19 (folate transporter), member 1)
- Slc1a1 (solute carrier family 1 (neuronal/epithelial high affinity glutamate transporter, system Xag), member 1)
- Slc1a4 (solute carrier family 1 (glutamate/neutral amino acid transporter), member 4)
- Slc22a1 (solute carrier family 22 (organic cation transporter), member 1)
- Slc22a3 (solute carrier family 22 (organic cation transporter), member 3)
- Slc25a14 (solute carrier family 25 (mitochondrial carrier, brain), member 14)
- Slc25a27 (solute carrier family 25, member 27)
- Slc26a1 (solute carrier family 26 (sulfate transporter), member 1)
- Slc26a10 (solute carrier family 26, member 10)
- Slc26a2 (solute carrier family 26 (sulfate transporter), member 2)
- Slc26a3 (solute carrier family 26, member 3)
- Slc26a5 (solute carrier family 26, member 5)
- Slc26a6 (solute carrier family 26, member 6)
- Slc26a7 (solute carrier family 26, member 7)
- Slc26a8 (solute carrier family 26, member 8)
- Slc26a9 (solute carrier family 26, member 9)
- Slc39a14 (solute carrier family 39 (zinc transporter), member 14)
- Slc5a5 (solute carrier family 5 (sodium iodide symporter), member 5)
- Slc5a6 (solute carrier family 5 (sodium-dependent vitamin transporter), member 6)
- Slc6a1 (solute carrier family 6 (neurotransmitter transporter, GABA), member 1)
- Slc6a11 (solute carrier family 6 (neurotransmitter transporter, GABA), member 11)
- Slc6a12 (solute carrier family 6 (neurotransmitter transporter, betaine/GABA), member 12)
- Slc6a13 (solute carrier family 6 (neurotransmitter transporter, GABA), member 13)
- Slc6a18 (solute carrier family 6 (neurotransmitter transporter), member 18)
- Slc6a2 (solute carrier family 6 (neurotransmitter transporter, noradrenalin), member 2)
- Slc6a3 (solute carrier family 6 (neurotransmitter transporter, dopamine), member 3)
- Slc6a4 (solute carrier family 6 (neurotransmitter transporter, serotonin), member 4)
- Slc6a6 (solute carrier family 6 (neurotransmitter transporter, taurine), member 6)
- Slc6a8 (solute carrier family 6 (neurotransmitter transporter, creatine), member 8)
- Tmc4 (transmembrane channel-like gene family 4)
- Tmem87a (transmembrane protein 87A)
- Ttyh1 (tweety family member 1)
- Ttyh2 (tweety family member 2)
- Ttyh3 (tweety family member 3)
- Ucp2 (uncoupling protein 2 (mitochondrial, proton carrier))
- Vdac1 (voltage-dependent anion channel 1)
- Vdac2 (voltage-dependent anion channel 2)
- Vdac3 (voltage-dependent anion channel 3)

Identifier: GO:0008509
Synonyms: anion transporter activity
Parent terms: is a monoatomic ion transmembrane transporter activity
Child terms with annotated genes: monoatomic anion channel activity (105); folate:monoatomic anion antiporter activity (1); chloride transmembrane transporter activity (129); iodide transmembrane transporter activity (5); monoatomic anion:monoatomic cation symporter activity (26); bicarbonate:monoatomic anion antiporter activity (16); fluoride transmembrane transporter activity (1)
